Organism: Gallus gallus
Source: miRDB v6.0
Method: targets predicted by MirTarget, scored from 50 to 100; a score above 80 is most likely real

Predicted targets, score 80 to 90 (103):
- GAS7 (growth arrest specific 7)
- EPHA4 (EPH receptor A4)
- IGF2BP2 (insulin like growth factor 2 mRNA binding protein 2)
- KLF9 (Kruppel like factor 9)
- DISC1 (disrupted in schizophrenia 1)
- ACER2 (alkaline ceramidase 2)
- CELF4 (CUGBP Elav-like family member 4)
- NECTIN3 (nectin cell adhesion molecule 3)
- AGAP1 (ArfGAP with GTPase domain, ankyrin repeat and PH domain 1)
- MAP4K3 (mitogen-activated protein kinase kinase kinase kinase 3)
- VGLL3 (vestigial like family member 3)
- NRAS (neuroblastoma RAS viral oncogene homolog)
- PDPR (pyruvate dehydrogenase phosphatase regulatory subunit)
- GPCPD1 (glycerophosphocholine phosphodiesterase 1)
- SMARCAD1 (SWI/SNF-related, matrix-associated actin-dependent regulator of chromatin, subfamily a, containing DEAD/H box 1)
- EDN1 (endothelin 1)
- PDS5B (PDS5 cohesin associated factor B)
- RAB38 (RAB38, member RAS oncogene family)
- CDIN1 (CDAN1 interacting nuclease 1)
- SEC24C (SEC24 homolog C, COPII coat complex component)
- TSC22D2 (TSC22 domain family member 2)
- CADM2 (cell adhesion molecule 2)
- SOWAHA (sosondowah ankyrin repeat domain family member A)
- CEP70 (centrosomal protein 70)
- ZNF710 (zinc finger protein 710)
- PLAGL2 (PLAG1 like zinc finger 2)
- MAP3K1 (mitogen-activated protein kinase kinase kinase 1)
- LBR (lamin B receptor)
- WNK4 (WNK lysine deficient protein kinase 4)
- BTG2 (BTG anti-proliferation factor 2)
- PCTP (phosphatidylcholine transfer protein)
- RNMT (RNA guanine-7 methyltransferase)
- PRKAR2A (protein kinase cAMP-dependent type II regulatory subunit alpha)
- SLC6A1 (solute carrier family 6 member 1)
- OSBPL3 (oxysterol binding protein like 3)
- CNTRL (centriolin)
- PCGF3 (polycomb group ring finger 3)
- TMED5 (transmembrane p24 trafficking protein 5)
- GALNT1 (polypeptide N-acetylgalactosaminyltransferase 1)
- METTL4 (methyltransferase like 4)
- TPGS2 (tubulin polyglutamylase complex subunit 2)
- UHRF1 (ubiquitin like with PHD and ring finger domains 1)
- UHRF2 (ubiquitin like with PHD and ring finger domains 2)
- SLC10A7 (solute carrier family 10 member 7)
- WDFY2 (WD repeat and FYVE domain containing 2)
- ADAM22 (ADAM metallopeptidase domain 22)
- FRMD4B (FERM domain containing 4B)
- SLF2 (SMC5-SMC6 complex localization factor 2)
- PIGA (phosphatidylinositol glycan anchor biosynthesis class A)
- NOL4L (nucleolar protein 4 like)
- CA5A (carbonic anhydrase 5A)
- TLCD5D (TLC domain containing 5D)
- FIGNL2 (fidgetin like 2)
- SHISA5 (shisa family member 5)
- ONECUT3 (one cut homeobox 3)
- RCN1 (reticulocalbin 1)
- ABHD17C (abhydrolase domain containing 17C)
- NGF (nerve growth factor)
- PLCXD1 (phosphatidylinositol specific phospholipase C X domain containing 1)
- MGAT4A (alpha-1,3-mannosyl-glycoprotein 4-beta-N-acetylglucosaminyltransferase A)
- BEGAIN (brain enriched guanylate kinase associated)
- TBKBP1 (TBK1 binding protein 1)
- LBH (LBH regulator of WNT signaling pathway)
- COL24A1 (collagen type XXIV alpha 1 chain)
- MPZL3 (myelin protein zero like 3)
- SLC35D3 (solute carrier family 35 member D3)
- PRPF38B (pre-mRNA processing factor 38B)
- HDLBP (high density lipoprotein binding protein)
- DMD (dystrophin)
- HOXB1 (homeobox B1)
- MYCN (v-myc avian myelocytomatosis viral oncogene neuroblastoma derived homolog)
- ERCC6 (ERCC excision repair 6, chromatin remodeling factor)
- PAPPA (pappalysin 1)
- SEMA4G (semaphorin 4G)
- CCR6 (C-C motif chemokine receptor 6)
- PDZD11 (PDZ domain containing 11)
- TRAM2 (translocation associated membrane protein 2)
- STRBP (spermatid perinuclear RNA binding protein)
- USP38 (ubiquitin specific peptidase 38)
- TMEM74 (transmembrane protein 74)
- ZFYVE26 (zinc finger FYVE-type containing 26)
- MAP4K4 (mitogen-activated protein kinase kinase kinase kinase 4)
- CHAC1 (ChaC glutathione specific gamma-glutamylcyclotransferase 1)
- TASOR (transcription activation suppressor)
- ZC3H3 (zinc finger CCCH-type containing 3)
- ACSL6 (acyl-CoA synthetase long-chain family member 6)
- COL4A6 (collagen type IV alpha 6 chain)
- ABCC5 (ATP binding cassette subfamily C member 5)
- RBMS1 (RNA binding motif single stranded interacting protein 1)
- ARNT2 (aryl hydrocarbon receptor nuclear translocator 2)
- USP47 (ubiquitin specific peptidase 47)
- TTC39B (tetratricopeptide repeat domain 39B)
- FNIP2 (folliculin interacting protein 2)
- LGR4 (leucine rich repeat containing G protein-coupled receptor 4)
- LMLN (leishmanolysin like peptidase)
- KLHL9 (kelch like family member 9)
- DCUN1D3 (defective in cullin neddylation 1 domain containing 3)
- POGLUT1 (protein O-glucosyltransferase 1)
- FGF6 (fibroblast growth factor 6)
- NEXMIF (neurite extension and migration factor)
- ADRB2 (adrenoceptor beta 2)
- KDM3A (lysine demethylase 3A)
- GATM (glycine amidinotransferase)

Predicted targets, score 90 to 100 (72):
COL4A2, E2F5, VSTM5, GLRX5, ZNF326, GLT1D1, LRIG1, BZW1, PRTG, ACVR1C, GTF3C6, TMEM65, HAS2, CA7, ADAMTS6, ONECUT2, B3GNT7, DOT1L, NR6A1, DLC1, GNPTAB, XKR6, ACER3, YOD1, IL13RA1,
PBX4, CCNJ, BCAT1, AGO4, COL1A2, LRIG3, KATNBL1, SALL3, INTS6L, SLC26A9, FIGN, MAPK4, ITGA4, STARD13, IGDCC4, SALL4, DDX19, LIN28B, IGF2BP3, CDC34, PLCXD2, LSM11, COL4A1, DCLRE1C, COL3A1,
TMPRSS2, ARID3C, DAGLA, STK40, ABCB9, FGD6, KIAA0753, WNT9B, PXDN, SEC14L1, AKAP6, GNG5, PBX3, TGFBR1, KPNA5, ENTREP2, SFMBT1, TNFAIP2, IGDCC3, BACH1, CPEB1, UTRN

Transcript models since retired from RefSeq, score 80 or more (52):
- XM_003640569
- XM_004943633
- XM_015274715
- XM_015275834
- XM_015276045
- XM_015276224
- XM_015277823
- XM_015277824
- XM_015277857
- XM_015277955
- XM_015277959
- XM_015277961
- XM_015277962
- XM_015278277
- XM_015278278
- XM_015278518
- XM_015278520
- XM_015278625
- XM_015278653
- XM_015278743
- XM_015279699
- XM_015280344
- XM_015283627
- XM_015284306
- XM_015284307
- XM_015284308
- XM_015284510
- XM_015284511
- XM_015284587
- XM_015285550
- XM_015285551
- XM_015286042
- XM_015286929
- XM_015286930
- XM_015286931
- XM_015286932
- XM_015287788
- XM_015287789
- XM_015287791
- XM_015287792
- XM_015287794
- XM_015289203
- XM_015291495
- XM_015291907
- XM_015291913
- XM_015294823
- XM_015296458
- XM_015299708
- XM_015299865
- XM_015300265
- XM_015301620
- XM_422058

microRNA: gga-let-7j-5p
